Organism: Macaca mulatta
Source: Gene Ontology annotations
Aspect: biological process
Evidence codes: IEA electronic annotation

Genes annotated directly (1):
- EPHA2 (EPH receptor A2): involved in, IEA

Further genes annotated to more specific terms (17):
- PDE8B (phosphodiesterase 8B)
- PDE4C (phosphodiesterase 4C)
- ADCY1 (adenylate cyclase 1)
- PDE8A (phosphodiesterase 8A)
- PDE4D (phosphodiesterase 4D)
- ADCY10 (adenylate cyclase 10)
- ADCY2 (adenylate cyclase 2)
- ADCY9 (adenylate cyclase 9)
- AGGF1 (angiogenic factor with G-patch and FHA domains 1)
- ADCY3 (adenylate cyclase 3)
- ADCY7 (adenylate cyclase 7)
- ADCY5 (adenylate cyclase 5)
- PDE4B (phosphodiesterase 4B)
- ADCY8 (adenylate cyclase 8)
- ADCY4 (adenylate cyclase 4)
- ADCY6 (adenylate cyclase 6)
- PDE4A (phosphodiesterase 4A)

GO term: cAMP metabolic process
The chemical reactions and pathways involving the nucleotide cAMP (cyclic AMP, adenosine 3',5'-cyclophosphate).
Identifier: GO:0046058
Synonyms: 3',5' cAMP metabolic process; 3',5' cAMP metabolism; 3',5'-cAMP metabolic process; 3',5'-cAMP metabolism; adenosine 3',5'-cyclophosphate metabolic process; adenosine 3',5'-cyclophosphate metabolism
Parent terms: is a purine ribonucleotide metabolic process; is a cyclic purine nucleotide metabolic process
Child terms with annotated genes: cAMP biosynthetic process (10); cAMP catabolic process (7)
